# Spinocerebellar ataxia type 31

Organism: Homo sapiens
Source: Orphanet rare diseases and associated genes

An autosomal dominant cerebellar ataxia type III that is characterized by the late-onset of ataxia, dysarthria and horizontal gaze nystagmus, and that is occasionally accompanied by pyramidal signs, tremor, decreased vibration sense and hearing difficulties.

Associated genes (1):
- BEAN1 (brain expressed associated with NEDD4 1): disease-causing germline mutation(s), PMID:17611710 PMID:19878914 PMID:22992774

Identifier: ORPHA:217012
Parent terms: is a Autosomal dominant cerebellar ataxia type III
